vesicle fusion to plasma membrane
Bos taurus, Gene Ontology annotations

Fusion of the membrane of a vesicle with the plasma membrane, thereby releasing its contents into the extracellular space.

Identifier: GO:0099500
Parent terms: is a vesicle fusion; is a exocytic process
Child terms with annotated genes: synaptic vesicle fusion to presynaptic active zone membrane (5)
Aspect: biological process
Evidence codes: IEA electronic annotation; ISS sequence or structural similarity

Genes annotated directly (3):
- NKD2 (NKD inhibitor of WNT signaling pathway 2): involved in, IEA
- MYH10 (myosin heavy chain 10): involved in, ISS
- STX11 (syntaxin 11): involved in, IEA

Further genes annotated to more specific terms (5):
- SNAP25 (synaptosome associated protein 25)
- SNAP29 (synaptosome associated protein 29)
- SNAP47 (synaptosome associated protein 47)
- STX19 (syntaxin 19)
- STX1B (syntaxin 1B)
